small molecule transport: decreased (Leu-Leu)
Saccharomyces cerevisiae S288C, Saccharomyces Genome Database phenotype annotations

Parent terms: is a small molecule transport: decreased

Genes whose perturbation gives this phenotype (8):
- BUD32 (serine/threonine protein kinase BUD32): null, classical genetics PMID:16361226
- DAL81 (Dal81p): null, classical genetics PMID:16361226
- LPD1 (dihydrolipoyl dehydrogenase): null, classical genetics PMID:16361226
- RAD6 (E2 ubiquitin-conjugating protein RAD6): null, classical genetics PMID:16361226
- REG1 (protein phosphatase regulator REG1): null, classical genetics PMID:16361226
- RPN4 (stress-regulated transcription factor RPN4): null, classical genetics PMID:16361226
- UBP14 (ubiquitin-specific protease UBP14): null, classical genetics PMID:16361226
- UBR1 (E3 ubiquitin-protein ligase UBR1): null, classical genetics PMID:16361226
